Organism: Homo sapiens
Source: Rat Genome Database disease ontology annotations
Evidence codes: ISO sequence orthology

Genes annotated directly (6):
- TLR3 (toll like receptor 3): ISO PMID:24173226
- RIGI (RNA sensor RIG-I): ISO PMID:24173226
- RNASEL (ribonuclease L): disease progression, ISO PMID:16809306
- IFIH1 (interferon induced with helicase C domain 1): ISO PMID:24173226
- STING1 (stimulator of interferon response cGAMP interactor 1): severity, ISO PMID:31415679
- LCN2 (lipocalin 2): ISO PMID:24173226

Disease: West Nile encephalitis
A viral infectious disease that results in inflammation located in brain, has material basis in West Nile virus (Orthoflavivirus nilense), which is transmitted by Culex, Aedes, or Anopheles species of mosquitoes. The infection has symptom high fever, has symptom headache, has symptom neck stiffness, has symptom stupor, has symptom disorientation, has symptom coma, has symptom tremors, has symptom convulsions, has symptom muscle weakness, has symptom vision loss, has symptom numbness, and has symptom paralysis.
Identifier: DOID:2365
Synonyms: West Nile fever encephalitis; West Nile fever with encephalitis
Parent terms: is a West Nile fever
